Organism: Rattus norvegicus
Source: Gene Ontology annotations
Aspect: biological process
Evidence codes: IBA biological aspect of ancestor; IEP expression pattern; ISO sequence orthology; ISS sequence or structural similarity

Genes annotated directly (4):
- Ttpa (alpha tocopherol transfer protein): acts upstream of or within, ISO | involved in, IBA; ISO
- Nqo1 (NAD(P)H quinone dehydrogenase 1): involved in, ISS; ISO
- Npc1l1 (NPC1 like intracellular cholesterol transporter 1): involved in, ISO
- Cyp1a2 (cytochrome P450, family 1, subfamily a, polypeptide 2): involved in, IEP PMID:16520233

Further genes annotated to more specific terms (1):
- Pltp (phospholipid transfer protein)

GO term: vitamin E metabolic process
The chemical reactions and pathways involving vitamin E, tocopherol, which includes a series of eight structurally similar compounds. Alpha-tocopherol is the most active form in humans and is a powerful biological antioxidant.
Identifier: GO:0042360
Synonyms: tocopherol metabolic process; tocopherol metabolism; vitamin E metabolism
Parent terms: is a metabolic process
Child terms with annotated genes: vitamin E biosynthetic process (1)
